# PMC7720011 F3

Organism: Homo sapiens
Source: Enrichr library PFOCR Pathways 2023
Set type: genes read from a pathway figure of a published paper
Resource: https://pfocr.wikipathways.org/

Genes (12):
- ACE (angiotensin I converting enzyme)
- ACE2 (angiotensin converting enzyme 2)
- ERG (ETS transcription factor ERG)
- PARP1 (poly(ADP-ribose) polymerase 1)
- PIM1 (Pim-1 proto-oncogene, serine/threonine kinase)
- PRDX3 (peroxiredoxin 3)
- PRDX4 (peroxiredoxin 4)
- SARS1 (seryl-tRNA synthetase 1)
- SPINT1 (serine peptidase inhibitor, Kunitz type 1)
- WNT3A (Wnt family member 3A)
- ZEB1 (zinc finger E-box binding homeobox 1)
- ZEB2 (zinc finger E-box binding homeobox 2)

Study: PMC7720011
